# protein targeting to ER (GO:0045047)

Organism: Danio rerio
Source: FishEnrichr library GO Biological Process GeneRIF Predicted zscore
Set type: genes predicted for the term from their co-expression with genes already linked to it

Genes (65):
id2a, hsp90aa1.2, rhoab, cnbpb, atp6v0cb, elavl4, mtbl, nme2b.2, olfm1b, trim9, trpc1, fabp2, atp6v0ca, foxq1a, uqcrb, kctd12.1, atp1a2a, sting1, hsd17b4, atxn2, cyp3a65, smyd1a, sbds, epha4b, tcf7l2,
bbip1, maptb, fabp6, kcnb1, fzd3a, gpx4b, cxcl8a, ndel1a, sod1, tsc2, irx1b, bmp2a, hsp70.3, pvalb7, pmaip1, dctn2, atp6v1h, pik3r4, ncoa2, cdk5r1b, ush1c, ezra, ppargc1a, hipk2, cd36,
cct2, ptmaa, rgs2, elocb, adcy1a, rac3b, atp6v1aa, celf2, cacng2a, atp6v1b2b, tm4sf4, vim, lhx2b, gadd45aa, zic2a
